TG(20:3n6/22:1(13Z)/22:4(7Z,10Z,13Z,16Z))
Homo sapiens, Harmonizome dataset HMDB Metabolites of Enzymes

Link: http://www.hmdb.ca/metabolites/HMDB53812
Set type: metabolite
Association: protein-metabolite associations by manual literature curation
Measurement: association by literature curation

Genes (34):
- MOGAT2 (monoacylglycerol O-acyltransferase 2)
- PNPLA3 (patatin like domain 3, 1-acylglycerol-3-phosphate O-acyltransferase)
- SLC27A1 (solute carrier family 27 member 1)
- CES1 (carboxylesterase 1)
- LIPA (lipase A, lysosomal acid type)
- APOE (apolipoprotein E)
- CD36 (CD36 molecule (CD36 blood group))
- PNPLA4 (patatin like domain 4, phospholipase and triacylglycerol lipase)
- APOA4 (apolipoprotein A4)
- PNLIPRP2 (pancreatic lipase related protein 2 (gene/pseudogene))
- MOGAT1 (monoacylglycerol O-acyltransferase 1)
- P4HB (prolyl 4-hydroxylase subunit beta)
- LIPC (lipase C, hepatic type)
- DGAT2 (diacylglycerol O-acyltransferase 2)
- APOC3 (apolipoprotein C3)
- PLB1 (phospholipase B1)
- CETP (cholesteryl ester transfer protein)
- PNLIPRP1 (pancreatic lipase related protein 1)
- LPL (lipoprotein lipase)
- MGLL (monoglyceride lipase)
- CPT1A (carnitine palmitoyltransferase 1A)
- CPT1B (carnitine palmitoyltransferase 1B)
- LIPE (lipase E, hormone sensitive type)
- APOA5 (apolipoprotein A5)
- APOA1 (apolipoprotein A1)
- MTTP (microsomal triglyceride transfer protein)
- PNLIP (pancreatic lipase)
- APOB (apolipoprotein B)
- DGAT1 (diacylglycerol O-acyltransferase 1)
- LIPF (lipase F, gastric type)
- MOGAT3 (monoacylglycerol O-acyltransferase 3)
- CEL (carboxyl ester lipase)
- CPT2 (carnitine palmitoyltransferase 2)
- LIPG (lipase G, endothelial type)
